Organism: Homo sapiens
Source: GenCC gene-disease validity submissions

Genes (1):
- TNK2 (tyrosine kinase non receptor 2): supportive (autosomal recessive, Orphanet) PMID:23686771

Disease: infantile-onset mesial temporal lobe epilepsy with severe cognitive regression
Identifier: MONDO:0018314
